Organism: Homo sapiens
Source: Rat Genome Database disease ontology annotations
Evidence codes: IAGP association of genotype and phenotype

Genes annotated directly (1):
- ZAP70 (zeta chain of T cell receptor associated protein kinase 70): IAGP from OMIM; IAGP from ClinVar PMID:25741868

Disease: infantile onset multisystem autoimmune disease 2
An infantile onset multisystem autoimmune disease that has material basis in compound heterozygous mutation in the ZAP70 gene on chromosome 2q12.
Identifier: DOID:0061161
Synonyms: ADMIO2
Parent terms: is a autosomal recessive disease; is a infantile onset multisystem autoimmune disease
